PPP2R2B (Homo sapiens): relations recorded in curated interaction databases

PPP2R2B interacts with A2M (BioGRID) [PMID 33961781]; A2ML1 (BioGRID) [PMID 33961781]; ACACA (IntAct) [PMID 19156129]; ACACB (IntAct) [PMID 19156129]; ACLY (IntAct/BioGRID) [PMID 28330616]; ACP3 (BioGRID) [PMID 33961781]; ACP7 (BioGRID) [PMID 33961781]; ACTB (IntAct) [PMID 19156129]; AHI1 (IntAct/BioGRID) [PMID 26638075]; AHSG (BioGRID) [PMID 33961781]; AKR1B10 (BioGRID) [PMID 33961781]; ALB (IntAct/BioGRID) [PMID 19156129, 33961781]; ALDH1A3 (BioGRID) [PMID 33961781]; ALDH3A1 (BioGRID) [PMID 33961781]; ALOX12B (BioGRID) [PMID 33961781]; ANKRD22 (BioGRID) [PMID 33961781]; ANXA1 (BioGRID) [PMID 33961781]; ANXA2 (IntAct) [PMID 19156129]; ANXA3 (BioGRID) [PMID 33961781]; APOA1 (BioGRID) [PMID 33961781]; APP (IntAct) [PMID 32814053]; ARHGAP1 (BioGRID) [PMID 33961781]; ARL2 (HPRD) [PMID 12912990]; ARL8B (BioGRID) [PMID 33961781]; ASPRV1 (BioGRID) [PMID 33961781].
PPP2R2B interacts with ATOSB (BioGRID) [PMID 33961781]; ATXN2L (IntAct/BioGRID) [PMID 19156129]; BAG2 (IntAct/BioGRID) [PMID 19156129]; C1QBP (IntAct) [PMID 19156129]; C3 (BioGRID) [PMID 33961781]; CAD (IntAct) [PMID 19156129]; CADM4 (BioGRID) [PMID 33961781]; CALM2 (IntAct) [PMID 19156129, 28330616]; CALML3 (BioGRID) [PMID 33961781]; CALML5 (BioGRID) [PMID 33961781]; CAPG (BioGRID) [PMID 33961781]; CAPN1 (BioGRID) [PMID 33961781]; CAPZA1 (IntAct/BioGRID) [PMID 19156129, 28330616]; CAPZB (IntAct/BioGRID) [PMID 19156129]; CASP14 (BioGRID) [PMID 33961781]; CCAR2 (IntAct) [PMID 19156129]; CCDC14 (BioGRID) [PMID 33961781]; CCT2 (IntAct/BioGRID) [PMID 19156129, 28330616]; CCT3 (IntAct/BioGRID) [PMID 19156129, 28330616]; CCT4 (IntAct/BioGRID) [PMID 19156129, 28330616]; CCT5 (IntAct/BioGRID) [PMID 19156129, 28330616]; CCT6A (IntAct/BioGRID) [PMID 19156129, 28330616]; CCT7 (IntAct/BioGRID) [PMID 19156129, 28330616]; CCT8 (IntAct/BioGRID) [PMID 19156129]; CDC42 (IntAct) [PMID 19156129].
PPP2R2B interacts with CDCA4 (IntAct/BioGRID) [PMID 19156129, 28330616, 33961781]; CDCA8 (BioGRID) [PMID 33961781]; CDK1 (BioGRID) [PMID 30927017]; CERS3 (BioGRID) [PMID 33961781]; CFTR (IntAct/BioGRID) [PMID 17110338, 26618866]; CHEK2 (BioGRID/HPRD) [PMID 15380617, 16596250]; CLEC16A (BioGRID) [PMID 36538041]; CLIP1 (BioGRID) [PMID 33961781]; CP (BioGRID) [PMID 33961781]; CPA4 (BioGRID) [PMID 33961781]; CRABP2 (BioGRID) [PMID 33961781]; CTNNBIP1 (BioGRID) [PMID 33961781]; CUL3 (BioGRID) [PMID 23135275]; CYB5R1 (BioGRID) [PMID 33961781]; DAZAP1 (IntAct) [PMID 19156129]; DBN1 (IntAct/BioGRID) [PMID 28330616]; DCD (IntAct) [PMID 19156129]; DDRGK1 (BioGRID) [PMID 32807901]; DDX17 (IntAct) [PMID 19156129]; DDX21 (IntAct) [PMID 19156129]; DDX3X (IntAct) [PMID 19156129]; DDX6 (IntAct) [PMID 19156129]; DEFA1 (BioGRID) [PMID 33961781]; DEFA1B (BioGRID) [PMID 33961781]; DHRS9 (BioGRID) [PMID 33961781].
PPP2R2B interacts with DMC1 (BioGRID) [PMID 33961781]; DSG1 (IntAct) [PMID 19156129]; DSG3 (BioGRID) [PMID 33961781]; DSP (IntAct/BioGRID) [PMID 19156129, 33961781]; DYNLL1 (IntAct/BioGRID) [PMID 19156129]; ECH1 (IntAct) [PMID 19156129]; ECSIT (IntAct/BioGRID) [PMID 28330616, 33961781]; EEF1A1 (IntAct) [PMID 19156129]; EEF1A2 (IntAct) [PMID 19156129]; EEF1B2 (IntAct) [PMID 19156129]; ELAVL1 (IntAct) [PMID 19156129]; EPHA2 (IntAct/BioGRID) [PMID 35384245]; EPPK1 (BioGRID) [PMID 33961781]; EPS8L1 (BioGRID) [PMID 33961781]; ERF (BioGRID) [PMID 33961781]; EVPL (BioGRID) [PMID 33961781]; FAM83H (BioGRID) [PMID 33961781]; FBXL16 (BioGRID) [PMID 33961781]; FCGBP (BioGRID) [PMID 33961781]; FGA (BioGRID) [PMID 33961781]; FGB (BioGRID) [PMID 33961781]; FGG (BioGRID) [PMID 33961781]; FLG (BioGRID) [PMID 33961781]; FN1 (BioGRID) [PMID 33961781]; FOXD2 (BioGRID) [PMID 33961781].
PPP2R2B interacts with FOXD3 (IntAct/BioGRID) [PMID 28330616, 33961781]; FTSJ1 (IntAct) [PMID 17353931]; GABARAP (IntAct) [PMID 20562859]; GABARAPL1 (IntAct) [PMID 20562859]; GABARAPL2 (IntAct) [PMID 17353931]; GFUS (BioGRID) [PMID 33961781]; GRPEL1 (IntAct) [PMID 19156129]; GSDMA (BioGRID) [PMID 33961781]; GSN (BioGRID) [PMID 33961781]; H1-4 (IntAct) [PMID 19156129]; H2AC11 (BioGRID) [PMID 33961781]; H2AC13 (BioGRID) [PMID 33961781]; H2AC15 (BioGRID) [PMID 33961781]; H2AC16 (BioGRID) [PMID 33961781]; H2AC17 (BioGRID) [PMID 33961781]; H3-7 (BioGRID) [PMID 33961781]; HAL (BioGRID) [PMID 33961781]; HCFC1 (IntAct) [PMID 19156129]; HCFC2 (IntAct/BioGRID) [PMID 19156129, 33961781]; HEPHL1 (BioGRID) [PMID 33961781]; HIP1R (BioGRID) [PMID 33961781]; HKDC1 (BioGRID) [PMID 33961781]; HMGCS1 (BioGRID) [PMID 33961781]; HMOX1 (BioGRID) [PMID 33961781]; HNRNPA2B1 (IntAct) [PMID 19156129].
PPP2R2B interacts with HNRNPF (IntAct) [PMID 19156129]; HNRNPH1 (IntAct) [PMID 19156129]; HNRNPK (IntAct) [PMID 19156129]; HNRNPL (IntAct) [PMID 19156129]; HNRNPU (IntAct) [PMID 19156129]; HP (BioGRID) [PMID 33961781]; HPX (BioGRID) [PMID 33961781]; HSP90AA1 (IntAct) [PMID 19156129]; HSPA1A (IntAct) [PMID 19156129]; HSPA1B (IntAct) [PMID 19156129]; HSPA5 (IntAct) [PMID 19156129]; HSPA8 (IntAct) [PMID 19156129]; HSPA9 (IntAct) [PMID 19156129]; HSPD1 (IntAct) [PMID 19156129]; IER2 (BioGRID) [PMID 19156129, 33961781]; IER5 (IntAct/BioGRID) [PMID 19156129, 28330616, 33961781]; IER5L (BioGRID) [PMID 33961781]; IGHM (BioGRID) [PMID 33961781]; IGLC2 (BioGRID) [PMID 33961781]; IGLL5 (BioGRID) [PMID 33961781]; IL1RN (BioGRID) [PMID 33961781]; IL36A (BioGRID) [PMID 33961781]; IL36G (BioGRID) [PMID 33961781]; IL36RN (BioGRID) [PMID 33961781]; IQGAP1 (IntAct/BioGRID) [PMID 19156129, 33961781].
PPP2R2B interacts with IRS4 (IntAct) [PMID 19156129]; IVL (BioGRID) [PMID 33961781]; JUN (IntAct/BioGRID) [PMID 19156129, 33961781]; JUP (IntAct/BioGRID) [PMID 19156129, 33961781]; KLHL15 (BioGRID) [PMID 23135275]; KLK10 (BioGRID) [PMID 33961781]; KPNB1 (IntAct) [PMID 19156129]; KRT1 (IntAct) [PMID 19156129]; KRT10 (IntAct) [PMID 19156129]; KRT14 (IntAct) [PMID 19156129]; KRT16 (IntAct) [PMID 19156129]; KRT2 (IntAct) [PMID 19156129]; KRT31 (IntAct) [PMID 19156129]; KRT32 (IntAct) [PMID 19156129]; KRT33B (IntAct) [PMID 19156129]; KRT5 (IntAct) [PMID 19156129]; KRT6A (IntAct) [PMID 19156129]; KRT6B (IntAct) [PMID 19156129]; KRT78 (IntAct) [PMID 19156129]; KRT81 (IntAct) [PMID 19156129]; KRT85 (IntAct) [PMID 19156129]; KRT9 (IntAct) [PMID 19156129]; LAD1 (BioGRID) [PMID 33961781]; LCN2 (BioGRID) [PMID 33961781]; LCP1 (BioGRID) [PMID 33961781].
PPP2R2B interacts with LGALS7 (BioGRID) [PMID 33961781]; LGALS7B (BioGRID) [PMID 33961781]; LIN28A (IntAct) [PMID 34816099]; LSM12 (IntAct) [PMID 19156129]; MACROH2A1 (BioGRID) [PMID 33961781]; MAP7 (IntAct) [PMID 19156129]; MAPT (BioGRID) [PMID 36634849]; MARK2 (BioGRID) [PMID 33961781]; MARK3 (BioGRID) [PMID 33961781]; MATR3 (IntAct) [PMID 19156129]; MCCC1 (IntAct) [PMID 19156129]; MCCC2 (IntAct) [PMID 19156129]; MCM2 (BioGRID) [PMID 25963833]; MCM5 (IntAct) [PMID 19156129]; MKI67 (IntAct) [PMID 19156129]; MLH1 (BioGRID) [PMID 17148452]; MPO (BioGRID) [PMID 33961781]; MRPL12 (IntAct) [PMID 19156129]; MRPS27 (IntAct/BioGRID) [PMID 19156129, 28330616]; MRPS34 (IntAct/BioGRID) [PMID 28330616]; MTCL1 (IntAct/BioGRID) [PMID 19156129, 28330616, 33961781]; MTREX (IntAct/BioGRID) [PMID 19156129, 28330616]; MVP (BioGRID) [PMID 33961781]; MYL6 (IntAct) [PMID 19156129]; MYO9A (IntAct/BioGRID) [PMID 19156129, 28330616, 33961781].
PPP2R2B interacts with NAPRT (BioGRID) [PMID 33961781]; NARS1 (BioGRID) [PMID 33961781]; NCCRP1 (BioGRID) [PMID 33961781]; NDRG1 (BioGRID) [PMID 33961781]; NDRG2 (BioGRID) [PMID 33961781]; NDUFAF1 (BioGRID) [PMID 33961781]; NIBAN2 (BioGRID) [PMID 33961781]; NME2 (IntAct) [PMID 19156129]; NR3C1 (BioGRID) [PMID 31182584]; NT5C3A (BioGRID) [PMID 33961781]; NUFIP2 (IntAct) [PMID 19156129]; OGT (IntAct) [PMID 19156129]; ORM2 (BioGRID) [PMID 33961781]; PABIR1 (IntAct/BioGRID) [PMID 19156129, 28330616, 33961781]; PABIR2 (BioGRID) [PMID 33961781]; PABPC1 (IntAct) [PMID 19156129]; PAK2 (IntAct) [PMID 17353931]; PC (IntAct) [PMID 19156129]; PCCA (IntAct) [PMID 19156129]; PCCB (IntAct) [PMID 19156129]; PCMT1 (IntAct) [PMID 19156129]; PDPK1 (IntAct) [PMID 21075311]; PGRMC1 (BioGRID) [PMID 31067491]; PI3 (BioGRID) [PMID 33961781]; PKP1 (BioGRID) [PMID 33961781].
PPP2R2B interacts with PKP3 (BioGRID) [PMID 33961781]; PLA2G4B (BioGRID) [PMID 33961781]; PLA2G4D (BioGRID) [PMID 33961781]; PLA2G4E (BioGRID) [PMID 33961781]; PLBD1 (BioGRID) [PMID 33961781]; PLEC (BioGRID) [PMID 33961781]; PLG (BioGRID) [PMID 33961781]; POF1B (BioGRID) [PMID 33961781]; PPIA (BioGRID) [PMID 33961781]; PPIB (BioGRID) [PMID 33961781]; PPL (BioGRID) [PMID 33961781]; PPME1 (IntAct/BioGRID) [PMID 17274953, 28330616, 33961781]; PPP1R13L (BioGRID) [PMID 33961781]; PPP2CA (IntAct/BioGRID) [PMID 17274953, 19156129, 23135275, 28330616, 33961781]; PPP2CB (IntAct/BioGRID) [PMID 19156129, 26344197, 28330616, 33961781]; PPP2R1A (IntAct/BioGRID) [PMID 17274953, 19156129, 21075311, 23135275, 26344197, 26496610 and 2 more]; PPP2R1B (IntAct/BioGRID/HPRD) [PMID 12912990, 19156129, 28330616, 33961781]; PPP2R2A (IntAct/BioGRID) [PMID 28330616]; PPP2R2C (IntAct/BioGRID/HPRD) [PMID 12912990, 19156129, 26186194, 28514442, 33961781]; PPP2R2D (IntAct/BioGRID) [PMID 28330616, 33961781]; PPP2R5A (BioGRID) [PMID 33961781]; PPP2R5B (BioGRID) [PMID 33961781]; PPP2R5C (BioGRID) [PMID 33961781]; PPP2R5D (BioGRID) [PMID 33961781]; PPP4C (IntAct/BioGRID) [PMID 19156129, 28330616].
PPP2R2B interacts with PRDX1 (IntAct) [PMID 19156129]; PRDX3 (IntAct) [PMID 19156129]; PRDX4 (IntAct) [PMID 19156129]; PRKD2 (BioGRID) [PMID 33961781]; PRKN (BioGRID) [PMID 35256949]; PRPF40A (IntAct) [PMID 19156129]; PRPH (BioGRID) [PMID 19156129]; PRSS1 (IntAct) [PMID 19156129]; PSD4 (IntAct) [PMID 19156129]; PSMD10 (BioGRID) [PMID 33961781]; PSME2 (BioGRID) [PMID 33961781]; PTK2B (IntAct) [PMID 19156129]; PTPDC1 (BioGRID) [PMID 27432908]; PYCARD (BioGRID) [PMID 33961781]; R3HCC1 (IntAct) [PMID 19156129]; RAB11FIP5 (BioGRID) [PMID 33961781]; RAB25 (BioGRID) [PMID 33961781]; RAB3D (BioGRID) [PMID 33961781]; RAB5B (BioGRID) [PMID 33961781]; RAB8A (BioGRID) [PMID 33961781]; RAC1 (HPRD) [PMID 17245428]; RAF1 (BIND/BioGRID) [PMID 16041367]; RAN (IntAct) [PMID 19156129]; RBM25 (IntAct) [PMID 19156129]; RBM7 (IntAct/BioGRID) [PMID 19156129, 33961781].
PPP2R2B interacts with RBMXL1 (IntAct) [PMID 19156129]; RDH12 (BioGRID) [PMID 33961781]; RECQL4 (IntAct) [PMID 19156129]; RPL11 (IntAct) [PMID 19156129]; RPL12 (IntAct) [PMID 19156129]; RPL14 (IntAct) [PMID 19156129]; RPL17 (IntAct) [PMID 19156129]; RPL19 (IntAct) [PMID 19156129]; RPL21 (IntAct) [PMID 19156129]; RPL23 (IntAct) [PMID 19156129]; RPL24 (IntAct) [PMID 19156129]; RPL30 (IntAct) [PMID 19156129]; RPL4 (IntAct) [PMID 19156129]; RPL6 (IntAct) [PMID 19156129]; RPL7A (IntAct) [PMID 19156129]; RPLP0 (IntAct) [PMID 19156129]; RPLP1 (IntAct) [PMID 19156129]; RPLP2 (IntAct) [PMID 19156129]; RPS11 (IntAct) [PMID 19156129]; RPS14 (IntAct) [PMID 19156129]; RPS23 (IntAct) [PMID 19156129]; RPS27 (IntAct) [PMID 19156129]; RPS27A (IntAct) [PMID 19156129]; RPS27L (IntAct) [PMID 19156129]; RPS4X (IntAct) [PMID 19156129].
PPP2R2B interacts with RPS6 (IntAct) [PMID 19156129]; RPS6KB1 (IntAct) [PMID 21075311]; RPS8 (IntAct) [PMID 19156129]; S100A14 (BioGRID) [PMID 33961781]; S100A7 (IntAct/BioGRID) [PMID 19156129, 33961781]; S100A7A (BioGRID) [PMID 33961781]; S100A8 (IntAct/BioGRID) [PMID 19156129, 33961781]; S100A9 (IntAct/BioGRID) [PMID 19156129, 33961781]; SBSN (BioGRID) [PMID 33961781]; SDR16C5 (BioGRID) [PMID 33961781]; SDR9C7 (BioGRID) [PMID 33961781]; SEMG1 (BioGRID) [PMID 33961781]; SEMG2 (BioGRID) [PMID 33961781]; SERBP1 (IntAct) [PMID 19156129]; SERPINA1 (BioGRID) [PMID 33961781]; SERPINA3 (BioGRID) [PMID 33961781]; SERPINB1 (BioGRID) [PMID 33961781]; SERPINB13 (BioGRID) [PMID 33961781]; SERPINB2 (BioGRID) [PMID 33961781]; SERPINB3 (BioGRID) [PMID 33961781]; SERPINB4 (BioGRID) [PMID 33961781]; SERPINB5 (BioGRID) [PMID 33961781]; SERPINB8 (BioGRID) [PMID 33961781]; SERPINC1 (BioGRID) [PMID 33961781]; SERTAD2 (BioGRID) [PMID 33961781].
PPP2R2B interacts with SERTAD4 (IntAct/BioGRID) [PMID 19156129, 33961781]; SFN (BioGRID) [PMID 33961781]; SGO2 (IntAct) [PMID 19156129]; SIK2 (IntAct) [PMID 19156129]; SIL1 (BioGRID) [PMID 33961781]; SKA1 (IntAct/BioGRID) [PMID 19156129, 28330616, 33961781]; SKA2 (IntAct/BioGRID) [PMID 19156129, 33961781]; SKA3 (IntAct/BioGRID) [PMID 19156129, 28330616, 33961781]; SMAD2 (BIND) [PMID 15761153]; SMAD3 (BIND) [PMID 15761153]; SMC4 (IntAct) [PMID 19156129]; SMURF1 (BIND) [PMID 15761153]; SPRR1B (BioGRID) [PMID 33961781]; SPRR2D (BioGRID) [PMID 33961781]; STAT3 (BioGRID) [PMID 33961781]; SUDS3 (IntAct/BioGRID) [PMID 28330616]; SUGP2 (IntAct) [PMID 19156129]; SULT2B1 (BioGRID) [PMID 33961781]; SULT4A1 (BioGRID) [PMID 20920535]; SYNM (BioGRID) [PMID 22337773]; TBCD (HPRD) [PMID 12912990]; TCP1 (IntAct/BioGRID) [PMID 19156129, 28330616]; TF (BioGRID) [PMID 33961781]; TGFBR1 (BIND) [PMID 15761153]; TGM1 (BioGRID) [PMID 33961781].
PPP2R2B interacts with TGM3 (BioGRID) [PMID 33961781]; TMPO (IntAct) [PMID 19156129]; TOP1 (BioGRID) [PMID 12549820]; TP53 (HPRD) [PMID 17245430]; TPPP3 (BioGRID) [PMID 33961781]; TRADD (BioGRID) [PMID 33961781]; TREX2 (BioGRID) [PMID 33961781]; TRIM25 (BioGRID) [PMID 29117863, 33961781]; TRIM28 (IntAct/BioGRID) [PMID 19156129]; TRIM29 (BioGRID) [PMID 33961781]; TUBA1B (IntAct) [PMID 19156129]; TUBB (IntAct) [PMID 19156129]; TUBB4B (IntAct) [PMID 19156129]; TUFM (IntAct/BioGRID) [PMID 19156129]; TYMP (BioGRID) [PMID 33961781]; UBE2O (BioGRID) [PMID 36273042]; UPP1 (BioGRID) [PMID 33961781]; VHL (IntAct) [PMID 17353931]; VIM (IntAct) [PMID 19156129]; VTN (BioGRID) [PMID 33961781]; YBX1 (IntAct) [PMID 19156129]; YWHAE (IntAct) [PMID 19156129]; ZBTB21 (IntAct/BioGRID) [PMID 19156129]; ZC3HAV1 (IntAct/BioGRID) [PMID 19156129]; ZCCHC8 (IntAct/BioGRID) [PMID 19156129, 28330616, 33961781].
PPP2R2B interacts with ZNF136 (BioGRID) [PMID 19156129]; ZNF185 (BioGRID) [PMID 33961781].